Organism: Mus musculus
Source: Enrichr library Allen Brain Atlas
Set type: genes expressed above or below the brain average in a brain structure
Resource: http://www.brain-map.org/

Up-regulated or higher (301):
Abca4, Abcc1, Acaa2, Acadsb, Ace, Ace2, Ccr9, Acot12, ACSM2A, Acvr2b, Adam2, Adamts1, Adamtsl5, Adcy10, Adcy7, Adgrf3, Alpk1, Alpl, Ankar, Ankrd60, Anxa9, Aqp5, Arl11, Armc2, Arpc1b,
Atad2b, Atm, Atp11a, Atp4a, Bard1, Bgn, Brs3, Bst1, Bub1, C12ORF60, C17ORF97, C1ORF228, C21ORF62, C2ORF40, C2ORF73, C5ar1, C6ORF165, C7ORF62, C8ORF74, C8ORF82, Cab39l, Card9, Casp9, Ccdc157, Ccdc54,
Ccdc63, Ccl20, Ccnd3, Ccr2, Ccr5, Cd48, Cd74, Cdh17, Cdh3, Cep70, Cfap263, Cfap65, Chrac1, Ckap2, Cldn1, Cldn18, Cldn2, Clec12a, Clec4n, Cmtm8, Cnot2, Col4a4, Col9a3, Cp, Cpsf4,
Creb5, Crtap, CST9L, Ctnna1, Cyba, CYP4F22, Cysltr1, DAZ2, Dipk1c, Dnajb9, Dnajc19, Dnajc3, Dqx1, Dram2, Dsg1a, Efemp1, Eif2a, Elmo3, Emp1, Emx2, Enpp2, Epas1, Ephx1, Ercc3, Eri1,
Esm1, Etv2, Ezr, F9, Fads2, Fam110c, Fam180a, Fam234a, Fancm, Fbn1, Fbxw10, Fbxw8, Fkbp7, Fkbp9, Fmo5, Folr1, Foxa2, Foxd1, Frmpd1, Fst, Fzd2, Fzd4, Gcm1, Ggn, Gja4,
Glud1, Gnat3, Gng5, Gosr1, Gp1ba, Gpr119, Gpr174, Guca1a, Guca2a, Heca, Heph, Hnf4a, Hoxa9, Hoxd8, Hpdl, Id1, Igf2bp2, Il6, Impg2, Ino80c, Irf1, Itih2, Jpt2, Kank2, Kcne2,
Kcnj13, Kcnk7, Kdelr2, Lca5l, Ldaf1, Lif, Lipk, LOC81691, Loxl4, Lrp10, Lrp5, Lvrn, Lypd3, Mageb1, Mapk1ip1l, Marchf3, Mcoln3, Mgmt, Mgp, Cblif, Miga1, Mitd1, Mixl1, Mmp14, Mmp2,
Mmut, Morc4, Mr1, Mrpl1, Mms19, Msx1, Mthfd1l, Myo1h, Ncr1, Ndp, Nedd1, Nell1, Nemp2, Nfya, Nid2, Nme8, Notch2, Npat, Nphs2, Nrm, Nudt7, Ooep, OR11L1, Or13d1, Or2t1,
Or52d1, Otx2, Pate2, Pbxip1, Pcgf5, Pcolce, Pdk4, Pgpep1, Phldb2, Phpt1, Plac8l1, Plin4, Plk3, Pole2, Ppfibp2, Prkd3, Prpf4, Prps1l1, Prrg3, Pth1r, Ptpn7, Ptprh, Rap2c, Rasip1, Rbp1,
Reg3a, Rnase11, RNASET2, Rtel1, S1pr2, S1pr4, Scarf1, Sema3b, Sfrp1, Sfxn1, Sgk2, Sh3bp5, Siglec1, Slain2, Slc16a9, Slc22a14, Slc24a5, Slc2a5, Nat2, Slc4a5, Sod3, Spast, Spg11, Ssh1, Sspo,
Stard13, Stard6, Steap1, Steap4, Sumo3, Suv39h2, Svep1, Tada2a, Taf5, TAS2R10, Tas2r139, Tax1bp3, Tbata, Tcf21, Tcp11x2, Tex12, Ticam1, Tie1, Timd4, Timp3, Tktl1, Tlr1, Tmem101, Tmem232, Tmem237,
Tmem245, Tmem26, Tmem72, Tmem95, Lcp1, TP53BP2, Trpm3, Trpv4, Tspo, Tssk3, TTC30A, Ubxn10, Unc13c, Unc13d, Upp1, Vcam1, Wdr86, Wfdc2, Wls, Xcr1, Zan, Zfp488, Zfp69, ZNF454, ZNF658,
ZNF764

Down-regulated or lower (300):
Aatf, Dcc, Acin1, Actr8, Adam15, Add2, Aff4, Agap2, Agl, Aip, Akap11, Anapc5, Ank3, Ap2s1, Ap3b2, Hap1, Arhgap39, Arl16, Arl4c, Arrb2, Arvcf, Ascl1, Asf1a, Astn1, Atp13a2,
Atp6ap1, Atxn10, Atxn7, B3GNT1, Bbs4, Birc6, Bmf, Brd1, Bzw1, C12ORF45, C19ORF66, Cacna1e, Cacna2d1, Camk2b, Cbln2, Cdh10, Cdh13, Celf4, Chd3, Chd5, Chfr, Chuk, Clcnkb, Cnnm1, Commd10,
Cpne6, Csmd3, Cspg5, Ctns, Dcaf12l2, Dcaf7, Ddx39b, Dhx9, Dap3, Dnajb5, Dnajc21, Dolpp1, Donson, Dpp10, Drc4, Dusp10, Dusp7, Dym, Dynlrb1, E2f3, Ecd, Erp44, Exoc3, Fam117b, Fam120c,
Fancb, Fbxw11, Fga, Flot2, Flywch2, Fxyd6, Fyb1, Gabrb2, Gap43, Garnl3, Gdf3, Gnao1, Golm2, Gpat4, Gpc5, Gpr107, Gpr171, Gps1, Grb2, Grid1, Grik5, Grin3a, Grip1, Grm7, Hcn4,
Hdgfl3, Herc1, Hnrnpab, Hpcal4, Ica1l, Il1rapl1, Ipo9, Irgc, Jpt1, Kat8, Kidins220, Klhl22, Kpnb1, L1cam, L3mbtl1, Ldb1, Lhfpl4, Lmod3, LOC728392, Lrrc7, Lrtm2, Lta4h, Ly6h, Lyrm4, Man1b1,
Map2k1, Mapt, Maz, Mbd6, Mboat7, Mecp2, Med12l, METTL2A, Mindy1, Mlc1, Morf4l2, Mospd3, Mrpl21, Mrpl50, Mrpl9, Mtmr4, Mttp, Myef2, Naa15, Ncaph2, Ncoa5, Nedd8, Nlgn1, Nlgn3, Nop56,
Npdc1, Nrxn1, Nsfl1c, Nub1, Nudcd1, Nudt11, Nxph1, Ogfod1, Olfm2, P4htm, Pabpn1, Pam, Pcdh19, Pcdh20, Pcnp, Pdpk1, Pex6, Pfkl, Phf12, Phka1, Phlpp2, Pik3c3, Pitx1, Pja1, Pja2,
Plcd3, Plp2, Polr3b, Ppp1cb, Ppp1r1a, Ppp1r26, Prkacb, Prkar1b, Prok2, Prop1, Prrc2b, Psd, Ptbp2, Ptchd1, Ptp4a3, Ptpro, Ptprs, Rab2a, Rab3gap1, Rasgef1a, Rasgrf2, Rere, Rnf112, Rph3a, Rpl17,
Rpl26, Rps2, Rps6ka4, Scn2a, Scn2b, Scn3b, Sdf4, Secisbp2, Serbp1, Serinc1, Sez6l, Sgsm1, Sgsm2, Shc3, Sim2, Sirt1, Slc25a23, Slc33a2, Slc39a10, Slc61a1, Slc9a6, Slf2, Slitrk3, Smarca1, Snrpn,
Snx13, Snx3, Sox12, Spats2l, Specc1l, Spock2, Spock3, Spred3, Srsf3, Ssr2, St8sia3, Strn4, Stt3b, Sub1, Syn2, Syngr1, Synj2bp, Taf4, Tafa5, Tatdn2, Tcea2, Tcf20, Tfe3, Timcc, Tll2,
Tmeff2, Tmem126a, Tmem179, Tmem201, Tmem79, Tmod3, Tpsg1, Trp53bp1, Tspan7, Ttyh3, Tub, Ube2k, Ube2q2, Uchl3, Umps, Uqcrc2, Urm1, Usf1, Usp14, Usp27x, Usp29, Usp30, UTP14C, Vamp5, Vapa,
Vgf, Vstm2b, Wac, Wasf1, Wdfy3, Wdr37, Wwp2, Zc3h11a, Zcchc18, Zdbf2, Zdhhc17, Zeb1, Zfp146, Zfp512b, Zfp637, Zfp93, Zfr2, Zmiz2, Zmym3, Zmym5, Zmynd11, ZNF23, ZNF286A, ZNF3, ZNF804B

Gene list: mantle zone of r6Co
